Organism: Aspergillus nidulans FGSC A4
Source: Gene Ontology annotations
Aspect: molecular function
Evidence codes: IBA biological aspect of ancestor; IEA electronic annotation

Genes annotated directly (1):
- ANIA_00687: enables, IBA; IEA

GO term: spermidine synthase activity
Catalysis of the reaction: S-adenosylmethioninamine + putrescine = 5'-methylthioadenosine + spermidine.
Identifier: GO:0004766
Parent terms: is a transferase activity, transferring alkyl or aryl (other than methyl) groups
